GOBP_SENSORY_PERCEPTION
Homo sapiens, MSigDB 2026.2.Hs, GO biological process

sensory perception

Exact source: GO:0007600

Members (870):
OR6S1, OR4B1, KCNK9, OR8D4, OR4A4P, OR56B4, OR52D1, OR6C70, RTP4, RAB28, TAS2R50, OR56A1, OR13C6P, OR10G8, OR1E1, SULT2A1, OR2G3, OR1Q1, OR2B3, CABP2, OR11H2, OR4C12, OR10A4, OR5T2, OR5B12,
OR11H7, SIX3, OPN1SW, CABP5, OR51S1, OR1A2, OR4K2, NPR2, OR6T1, OR14I1, OR9Q2, OR52A1, POU6F2, KIT, P2RX2, CCR2, OR5AC2, EPHB1, OR4X2, NR2E3, TPRN, OR6N1, OR1I1, TYR, OR1D2,
PPEF1, USH1G, OR1J4, OR51G1, OR11H1, OR4P4, OR4C45, OR1K1, OR11H6, ARRB2, OR11L1, LRIG2, RDH11, SCRN3, OR13H1, TAS2R14, MKKS, OR2L5, GRM1, OR4D9, TRPV1, GNG13, OR56A5, OR2H2, TAS1R1,
PIP, OR6C68, OR7G1, TMEM120A, CNGB3, OR9Q1, OR51E1, OR6C3, OR1M1, CEMIP, TULP2, OR2A4, OR8G3, ZIC2, OR4F17, ABLIM1, BACE1, TMEM87A, OR7C1, OR2S2, OMP, MIR324, OR6C1, OR1L1, DRAM2,
MGLL, MRGPRX4, TAS2R4, OR52K2, OR1N2, OR4F6, NIPSNAP1, OR8B3, TH, ADRA2A, RETREG1, RBP3, OR14L1, OR6C4, GPR148, COL2A1, OR5BS1, OR2F2, PRPH2, CNGA4, OR51T1, IMPG1, BIRC5, OR51C1, CABP1,
OR2L3, MYO1A, OR4K17, CACNA1D, OR52P1, GRM7, OR10J4, OR5K3, CRYAA, OR2G2, OR52N2, OR6N2, TMEM150C, OR6V1, WFS1, RGS16, OR1J1, PIGR, OR4K3, OR10V1, GUCA1ANB-GUCA1A, OR2AE1, OR4K13, OR2I1, OR2T4,
OR4N2, LHFPL4, OR7A5, COL11A1, SCN11A, OR5F1, OR7A17, GRXCR1, CST1, OR52J3, OR4A15, OPN1LW, OR51B6, OR10AD1, OR10A7, OR5H6, KCNE1, OR2A1, OR10X1, TMC1, OR2T8, OR51Q1, OR5H1, TRPM8, OR7D2,
OR2B8, OR5AP2, ANO9, OR4F29, OR6Q1, TNF, OR4F4, OR8G2P, OR4C5, GJA3, ASIC3, OR4F5, CLRN1, OR4C3, PDZD7, OR52E1, OR10R2, CCN3, OR10W1, TMPRSS3, RTP1, CRYGC, TMIE, TAAR6, GUCA1B,
OR52B2, OR4D1, OR1B1, SMR3A, ZFHX2, OR4X1, OR4A8, OR11A1, TAS2R7, LRP2, EFEMP1, TMEM63B, OR5V1, ALOXE3, TFAP2A, SYT10, RDH5, OR13C3, OR5H14, SOD1, CEP250, OR9G9, SCNN1B, OR12D1, OR4E2,
OR2M3, OR2A7, TAS2R16, OR4D11, TAS2R42, DCDC2, GPATCH11, CCL3, OR1A1, OR51V1, OR2A25, HOXA1, OR2A12, MARVELD2, OR3A2, KCNK4, CST2, TAS2R8, CRYBA2, BEST1, PTPRQ, OR5AK3P, OR7A10, OR52E8, CNGA2,
OR9A4, OR4C13, OR11G2, OR52H1, OR52K1, MYO3A, ATP2B2, GRAP, OR14A16, OR10A5, OR8B8, KCNQ4, CXCL12, OR4D6, PJVK, RPGR, TAS2R39, USH1C, OR1F12P, COL1A1, SLC26A4, OR2D2, OR2F1, OR4Q3, SCN1A,
GUCA1C, OR51F1, OR2B2, OR1G1, OR2J1, ADORA2A, NTRK1, OR2A2, OR14C36, LRIG1, CRX, OR14K1, OR2V2, KCND2, NDUFB9, CRYM, TAS2R5, OR13D1, CRYGS, OR8A1, WDR1, OR10A6, OR5L2, PRR4, OR5A2,
TACSTD2, EML2, OR10D4P, OR6M1, OR5D18, OR5B17, OR5K4, SMR3B, OR9I1, OR6A2, OR51I2, OR52L1, OPA3, RABGGTB, OR10J6P, OR2H1, PDE6A, BEST2, OR8H1, OR5B21, ATP8B1, OR5B3, MYH1, OR2M5, SPX,
OR10G9, OR7D4, GFY, OR2M7, ADORA1, CA6, FABP5, OR6F1, SERPINB6, OR2V1, ATP6V1B1, SPTBN4, MIR342, OR10Q1, TAS2R60, TBX1, KRT12, VAX2, OR4D2, REST, ASIC2, OR6K3, OR4M1, RLBP1, RGS9BP,
OR11H12, IL10, OR5T1, GRXCR2, OR52M1, CDC14A, OR8D2, OR1P1, ADCY3, CRYBA4, DRD2, TAS2R13, OR4D10, OR5AN1, OR5G3, OR8B4, OR7E24, OR2A5, OR9K2, OR4K15, OR8G1, OR51D1, UBR3, KCNA2, OR6K2,
GUCA1A, ATP8A2, OR13C7, OR51F2, MME, OR8B12, OR1L4, EPS8L2, OR1F1, TAS1R3, MIR762, OR6B3, CLRN2, OR51H1, ITPR3, OR2T11, TAS2R30, OR8K3, CLIC5, SLC4A10, EYA3, OR10H1, SHANK1, OR2T6, PIRT,
PDE6B, SLC45A4, OR56B2, MAPK3, OR7G2, OR56A4, OR4D5, PTGES, OR5P3, OR4K1, OR52I2, OR2W1, OBP2A, MYH14, EYS, ASIC1, OTOF, NIPBL, OR13C9, CLRN3, VN1R17P, TAS2R3, OR2D3, OR5B2, OR3A3,
CACNA2D4, OR11H4, CRYGB, SCNN1A, OR4K5, OR52N4, PRCD, OR13C8, OR51B5, OR4A16, GJB6, VN1R4, RABGGTA, OPN1MW, CRYBB2, OR1E3, HTR2A, OR2AT4, RTP3, OR2M4, ROM1, NTSR1, OR2T12, PDE6C, OR10J1,
GNAT1, ITGA2, OR52N1, OR5C1, KCNA1, OR5K1, LOXHD1, OTOR, OR1R1, OR52Z1, SLC24A4, CRYZ, OR52I1, REEP6, OR2B6, OR8U9, CRYGA, GNAT2, VSX1, OR51J1, OR6Y1, OR1D5, VN1R3, P2RX7, OR5M9,
TAS2R31, OR4K14, OR5K2, OR2Z1, OR2T10, CDH23, OR2W5, OR6C6, RDH8, KIFC3, PCDH15, GRK1, OR10K1, OR5AS1, RS1, MYO3B, LUM, DHRS3, RGR, OR4E1, PAX6, TMC7, OR10H3, HOMER2, CRYGN,
CHM, OR52A5, OR10C1, POU3F4, CCDC50, TAS2R38, OR1D4, NMB, OR5H8, OR1L6, OR2L2, OR6B2, CRYBG3, SLC24A2, OR52B6, GNAS, OR10AG1, CHRNA7, IL10RA, OR2AG1, OR2T5, OR4F21, OR13C2, OR51L1, OR5M3,
NRL, GNAQ, OR2AG2, USH2A, TAS2R20, OR6C65, TTC8, PAX3, OR52E5, ARR3, C5AR1, OR8J3, OR8U1, OR52W1, OR8S1, OR4S2, RDH10, OR8H2, ATXN7, OR6X1, PDE6D, BBS2, PKD1L3, RAX, ATPSCKMT,
OR2A14, OR2C1, PITPNA, TAAR5, CRYBA1, OR4F3, OR4N5, OR5H15, OR4N4, OR56B1, MIR455, OR5I1, OR52B4, OR4A47, OBP2B, OR2L8, PAX2, STX4, MRGPRX1, USP53, OR5M11, NMU, POU4F3, ESPNL, WHRN,
MRGPRX2, OPN5, CABP4, OR10K2, TAS1R2, CHRNB2, OR5AK2, OR9A1P, TMEM100, OR13J1, NXNL2, OR2T35, UGT2A1, CST4, NLGN2, GPR171, OR1L8, OR6C74, OR5A1, PDE6G, OR14A2, OR10T2, GUCY2F, OR1S1, OR52E6,
OR2J3, MYO7A, OR1J2, OR5M8, OR2A42, OR2B11, OR4A5, CHRNA10, RHO, SCN10A, OPN1MW2, SNAI2, OR10Z1, CTSS, OR2T27, TRPM1, GUCY2D, OR12D3, OR10AC1, SCNN1D, OR1L3, OR4F15, SLC52A3, OR10G4, OR5H2,
OR10P1, PENK, TRPA1, OR52L2P, CD36, OR10S1, LRIG3, CARTPT, OR5L1, CEACAM16, SAG, TBL1X, OR9G4, OR2J2, SIX6, OR2T7, TRPV2, OAT, CNGA1, OR8K5, B2M, P2RX4, OR9H1, SCNN1G, FSCN2,
OR51B2, OR4M2B, RPE65, OPRM1, PPEF2, OR10D3, OR10G3, OR10A2, GPR143, GSDME, GRM5, AIPL1, OPN1MW3, ANKRD24, BBS4, OR5T3, OR4Q2, OR3A1, SLC24A1, BSND, OR8J2, GPR179, OR4M2, OR51G2, CNGA3,
OR6B1, OR2W3, OR10G6, OR51A4, OR2M2, OR52E4, ATP6V0A4, OR4C46, TAS2R45, MYO7B, LPO, OR5D3, TAS2R43, NTSR2, ANO1, RP2, ARRB1, OR8J1, OR5P2, OR2Y1, OR51E2, OR7G3, OR7C2, OR2T34, CNGB1,
OR52N5, RTP5, OTOGL, NDP, FFAR4, CCL2, OR10G2, RIC8B, COL11A2, EYA4, OR2AP1, IMPG2, PRDM12, OR5AU1, OR4C11, AOC2, OR9G1, GRIK2, PDE6H, PKD2L1, OR6K6, OPRK1, OR2K2, OPRL1, GNAT3,
OR6C76, OR10J5, OR14J1, KCNQ1, OR2L13, DIAPH1, OR2AK2, KCNK2, TAS2R46, OR8G5, OR5M1, OR8U8, OR2C3, SFRP5, OR6C2, OR5M10, OR4C15, OPA1, TAS2R10, TULP1, OR2T3, AZGP1, OR1E2, ACP3, TAS2R2,
PDYN, OR8D1, TECTA, RP1, OR1S2, TAS2R9, OR2AJ1, GNAL, TAS2R41, OR10H5, OR5J2, OR13C4, OR8K1, OR5D16, TAS2R19, MMP24, OR10G7, OR2T2, OR8B2, OR2W6P, OR51A2, OR5AL1, OR4C16, OPRPN, PNOC,
MRGPRD, SCN9A, VN1R2, OR1F2P, RDH12, HPN, PLCB2, CCDC66, OR52E2, TAC1, GRM8, OR2T29, RGS21, OR51I1, OR1C1, OR4S1, LHFPL3, MYO15A, OPN4, OR9A2, OR51B4, OR6J1, PIEZO2, OR13C5, OR8U3,
OR56A3, RCVRN, RD3, OR13G1, RIPOR2, CRYBB1, OR5W2, ABCA4, TSPEAR, TAAR9, MYO9A, OR2T33, OR8H3, OTOS, OR7A2P, VN1R1, CALHM1, TAS2R40, TMC2, OR10H4, CRYGD, OR5AC1, CALHM3, CACNA1F, OR4L1,
OR1N1, ROR1, TAAR3P, ZNF354A, SPNS2, ALDH7A1, OR5D14, OR4F16, OR2T1, LHFPL5, CHRNA4, ADGRV1, OR51A7, OR10A3, OR52A4P, PROK2, NYX, TGFBI, OR8I2, GRM6, OR5AR1, OR4C6, ATF6, OR10H2, OR12D2,
OR13F1, OR13A1, RTP2, COCH, OR2G6, OR52R1, OR51M1, OR10J3, SLC26A5, TAC4, EYA1, COL18A1, UNC119, OR5D13, COL4A3, OR6C75, OR6P1, CRYBB3, TAS2R1, RRH
